Organism: Homo sapiens
Source: Harmonizome dataset GeneRIF Biological Term Annotations
Set type: biological term
Association: gene-biological term associations from literature-supported statements describing functions of genes
Measurement: association by literature curation

Genes (18):
RLN2, MUC16, CHIT1, CRTC1, FGF10, MPO, LACRT, MYB, SSTR1, PTGDR2, SSTR2, PRR4, SST, RPL39L, MAML2, HMGA2, BIRC5, PLAG1

Set: lacrimal
